Organism: Homo sapiens
Source: Harmonizome dataset GO Biological Process Annotations
Set type: biological process
Association: gene-biological process associations from curated gene annotations
Measurement: association by literature curation

Genes (19):
- ATP5F1A (ATP synthase F1 subunit alpha)
- ATP5F1B (ATP synthase F1 subunit beta)
- ATP5F1C (ATP synthase F1 subunit gamma)
- ATP5F1D (ATP synthase F1 subunit delta)
- ATP5F1E (ATP synthase F1 subunit epsilon)
- ATP5MC1 (ATP synthase membrane subunit c locus 1)
- ATP5MC2 (ATP synthase membrane subunit c locus 2)
- ATP5MC3 (ATP synthase membrane subunit c locus 3)
- ATP5ME (ATP synthase membrane subunit e)
- ATP5MF (ATP synthase membrane subunit f)
- ATP5MG (ATP synthase membrane subunit g)
- ATP5PB (ATP synthase peripheral stalk-membrane subunit b)
- ATP5PD (ATP synthase peripheral stalk subunit d)
- ATP5PF (ATP synthase peripheral stalk subunit F6)
- ATP5PO (ATP synthase peripheral stalk subunit OSCP)
- DMAC2L (distal membrane arm assembly component 2 like)
- MT-ATP6 (mitochondrially encoded ATP synthase 6)
- MT-ATP8 (mitochondrially encoded ATP synthase 8)
- STOML2 (stomatin like 2)

Gene set: mitochondrial atp synthesis coupled proton transport
The transport of protons across a mitochondrial membrane to generate an electrochemical gradient (proton-motive force) that powers ATP synthesis. (Gene Ontology, GO_0042776)
Link: http://amigo.geneontology.org/amigo/term/GO:0042776
